Organism: Rattus norvegicus
Source: Gene Ontology annotations
Aspect: biological process
Evidence codes: IBA biological aspect of ancestor; IEA electronic annotation; IMP mutant phenotype; ISO sequence orthology

Genes annotated directly (9):
- Rab21 (RAB21, member RAS oncogene family): involved in, IEA; ISO
- Nf2 (NF2, moesin-ezrin-radixin like (MERLIN) tumor suppressor): involved in, IBA
- Vps11 (VPS11 core subunit of CORVET and HOPS complexes): involved in, ISO
- Mtmr2 (myotubularin related protein 2): involved in, IMP PMID:20410104
- Ezr (ezrin): involved in, IBA; ISO
- Ptpn23 (protein tyrosine phosphatase, non-receptor type 23): involved in, ISO
- Dab2 (DAB adaptor protein 2): involved in, IEA; ISO
- Msn (moesin): involved in, IBA; ISO
- Rdx (radixin): involved in, IBA; IEA; ISO

GO term: positive regulation of early endosome to late endosome transport
Any process that activates or increases the frequency, rate or extent of early endosome to late endosome transport.
Identifier: GO:2000643
Parent terms: is a positive regulation of intracellular transport; is a regulation of early endosome to late endosome transport
Regulates: positively regulates early endosome to late endosome transport
